Pathway: angiotensin II signaling pathway
Species: Rattus norvegicus
Database: Rat Genome Database Pathway Ontology annotations
Description: Angiotensin II signaling pathways play a critical role in the control of cardiovascular and renal homeostasis. Angiotensin II pathway can also contribute to cardiovascular diseases such as hypertension, atherosclerosis and heart failure.
Identifier: PW:0000244
Parent terms: is a angiotensin signaling pathway
Child terms with annotated genes: angiotensin II signaling pathway via AT1 receptor (16); angiotensin II signaling pathway via AT2 receptor (12)
Evidence codes: IDA direct assay; IEP expression pattern; IMP mutant phenotype; ISO sequence orthology; TAS traceable author statement

Genes annotated directly (11):
- Ace (angiotensin I converting enzyme): ISO PMID:15638741
- Agt (angiotensinogen): TAS PMID:16141358
- Agtr1a (angiotensin II receptor, type 1a): TAS PMID:15590154
- Agtr2 (angiotensin II receptor, type 2): TAS PMID:14657020
- Ccl2 (C-C motif chemokine ligand 2): IEP PMID:14684844
- Cma1 (chymase 1): IMP PMID:15869764
- Jak2 (Janus kinase 2): IMP PMID:16269269
- Olr1 (oxidized low density lipoprotein receptor 1): IEP PMID:12661921
- Pdpk1 (3-phosphoinositide dependent protein kinase-1): IDA PMID:14585963
- Pla2g6 (phospholipase A2 group VI): IMP PMID:17613534
- Prkcz (protein kinase C, zeta): IMP PMID:16113073

Further genes annotated to more specific terms (23):
- Agtr1b (angiotensin II receptor, type 1b)
- Agtrap (angiotensin II receptor-associated protein)
- Arap1 (ArfGAP with RhoGAP domain, ankyrin repeat and PH domain 1)
- Arrb1 (arrestin, beta 1)
- Arrb2 (arrestin, beta 2)
- Cnksr1 (connector enhancer of kinase suppressor of Ras 1)
- Dusp1 (dual specificity phosphatase 1)
- Erbb3 (erb-b2 receptor tyrosine kinase 3)
- Gna11 (G protein subunit alpha 11)
- Gnai2 (G protein subunit alpha i2)
- Gnai3 (G protein subunit alpha i3)
- Gnaq (G protein subunit alpha q)
- Grk2 (G protein-coupled receptor kinase 2)
- Grk3 (G protein-coupled receptor kinase 3)
- Grk5 (G protein-coupled receptor kinase 5)
- Grk6 (G protein-coupled receptor kinase 6)
- Mtus1 (microtubule associated scaffold protein 1)
- Ptpn6 (protein tyrosine phosphatase, non-receptor type 6)
- Rgs2 (regulator of G-protein signaling 2)
- Slc9a6 (solute carrier family 9 member A6)
- Timp3 (TIMP metallopeptidase inhibitor 3)
- Tyk2 (tyrosine kinase 2)
- Zbtb16 (zinc finger and BTB domain containing 16)
